ZNF468
Homo sapiens, miEAA, miRTarBase mature

microRNAs (41):
hsa-miR-3924 hsa-miR-4452 hsa-miR-135a-5p hsa-miR-199a-5p hsa-miR-515-5p hsa-miR-26b-5p hsa-miR-519e-5p hsa-miR-627-3p hsa-miR-1825 hsa-miR-629-3p hsa-miR-6504-5p hsa-miR-3064-5p hsa-miR-4712-5p hsa-miR-6873-3p hsa-miR-664a-5p hsa-miR-4691-5p hsa-miR-4302 hsa-miR-3119 hsa-miR-4768-5p hsa-miR-202-5p hsa-miR-3925-3p hsa-miR-770-5p hsa-miR-889-5p hsa-miR-135b-5p hsa-miR-4794
hsa-miR-6833-3p hsa-miR-4662a-3p hsa-miR-2116-3p hsa-miR-766-3p hsa-miR-149-5p hsa-miR-6845-3p hsa-miR-155-5p hsa-miR-6809-3p hsa-miR-6792-3p hsa-miR-199b-5p hsa-miR-6749-3p hsa-miR-1257 hsa-miR-5571-5p hsa-miR-4279 hsa-miR-4786-5p hsa-miR-3976
